Interleukin-2 receptor beta chain in T cell activation
Homo sapiens, Enrichr library BioPlanet 2019

Set type: genes taking part in a curated pathway
Resource: https://tripod.nih.gov/bioplanet/

Genes (52):
JAK1 MYC CCND1 TFDP1 FAS PIK3CA STAT5B PDPK1 CCNB1 CBL CCNA1 IL2RA CFLAR HRAS IRS1 SHC1 PIK3CG PPIA MAPK1 BCL2 CCNH E2F1 AKT1 CRKL PTPN6
MAPK3 CCND2 IKZF3 JAK3 CCND3 SOS1 PIK3R1 SOCS3 PCNA IL2 RAF1 MAP2K2 FOS SOCS1 RPS6KB1 GRB2 STAT5A BAD IL2RB FASLG MAP2K1 BCL2L1 SYK NMI RB1
CCNE1 IL2RG
